Organism: Homo sapiens
Source: Enrichr library ARCHS4 IDG Coexp
Set type: genes whose expression correlates most with the named gene across public RNA-seq samples
Resource: http://amp.pharm.mssm.edu/archs4

Genes (299):
ABCA1, ABCG5, AC004381.6, AC007347.1, AC011742.3, AC013399.3, AC017078.1, AC090286.2, AC093850.1, AC097713.5, ACAA2, ACMSD, ACOT12, ACOT13, ACOX2, ACTR8, ACY1, ADAM20, ADAMTS13, ADCY10, ADGRD1, ADGRG7, AFP, AGAP10P, AGKP1,
AK4, AKR1D1, AL132640.1, AL596220.1, ALDH6A1, ANKRD18DP, ANKRD54, ANXA3, APOA1, APOA2, APOA4, APOC3, ARHGEF4, ARSL, ASIP, ASPA, ASPHD1, ATP5F1AP7, B4GALT1, BCL9, BDH2, BICDL1, BIN1, BKGD, BPHL,
C15orf62, C1orf105, C1orf159, C3orf85, C5orf67, CA2, CAPN12, CCDC83, CHORDC2P, CIDEB, CLCN2, CNIH2, CRAMP1, CTC-260E6.9, CTC-287O8.1, CTD-2224J9.8, CYCSP10, DBIL5P, DDC, DEPDC7, DERA, DHRS3, DIO1, DNAH14, DPEP1,
DSTYK, DTNB, DTX3, DYM, EBP, ECH1, ECI2, ELFN1, ETNK2, FADS6, FAM13A, FAM151A, FAM89B, FBLL1, FEZ2, FGB, FGG, FHP1, FMO1, FMO2, FMO4, FMO5, FOXO6, GALM, GAP43,
GAPDHP31, GATM, GCGR, GCHFR, GCNA, GIPC2, GLDC, GNG3, GNPDA1, GNRH2, GOLGA2P5, GOLIM4, GRIK5, GRK5, GS1-124K5.9, GSTA1, GSTA2, GSTO1, GUCY2C, GUCY2D, HADH, HAUS6P1, HGD, HLA-DRB6, HMGB3P9,
HORMAD2, HPX, HSPD1P8, HTR1E, IDH1, IGSF23, INMT, ITLN2, KNG1, LAMA1, LCT, LEAP2, LGR6, LGSN, LMLN, LPIN3, LRRC1, LRRC8A, MED6, MEP1A, MGST1, MOSPD3, MROH3P, MRPL35P1, MS4A18,
MTG1, MTHFS, MTPAP, MYT1, NAT2, NDUFB9, NPIPA3, OCLN, OR8B7P, OR9Q1, PCDHB3, PDLIM1P4, PDZK1, PGF, PGM3, PGM5P2, PIPOX, PLA2G10, PLA2G12B, PLGLB1, PLGLB2, PMM1, PNPLA4, PNPT1, PPFIA3,
PPIC, PRDM1, PRDX2, PRKCE, PROX1, PRRT1, PTGR1, PTMAP2, PUDP, RAB17, RAB38, RAB3D, RAMP1, RBM6, RBP2, RBP4, REEP6, RGN, RP1-200G19.1, RP1-272E8.1, RP11-1396O13.1, RP11-195C7.2, RP11-235D19.2, RP11-23J9.6, RP11-320P11.1,
RP11-329J18.4, RP11-365H23.1, RP11-3K24.1, RP11-3K24.3, RP11-407N17.3, RP11-420L9.2, RP11-460N20.7, RP11-494M8.1, RP11-507K13.6, RP11-562A8.1, RP11-57B24.1, RP11-586E1.1, RP11-58C22.1, RP11-629F19.1, RP11-665C16.1, RP11-74E24.2, RP11-796G6.1, RP3-354N19.3, RP3-509L4.3, RP4-778K6.1, RP5-1000K24.2, RP5-1052M9.1, RP5-1061H20.3, RPL17P22, RPL19P1,
RPL7AP38, RPL9P30, RPS20P24, RPS20P25, RPS6P25, RPS8P6, RSF1, RTL9, S100A10, S100A13, S100A14, S100A16, SCX, SELENOP, SERBP1P6, SH2B2, SHISA7, SLC10A1, SLC13A2, SLC25A5, SLC30A10, SLC34A3, SLC51B, SLC5A5, SLC7A6,
SLC7A7, SLC9C1, SLCO1B7, SMLR1, SOAT2, SPRED3, SPTLC3, SSUH2, SULT1A2, SULT1A4, SULT2A1, SYAP1, SYNDIG1L, TAFA4, TATDN1P1, TBL1X, TDP2, TELO2, TESK2, TLX3, TM6SF2, TMEM177, TMEM185A, TMEM41A, TMEM86B,
TOR1AIP2, TRPM6, TSHZ2, TXNP6, UCHL1, UCN2, UGT2B11, UNC93A, UPK3A, VTI1B, VTI1BP1, VTN, WNK3, WRAP73, XKR4, XKRX, ZFX, ZKSCAN3, ZNF429, ZNF534, ZNF614, ZNF648, ZNF702P, ZNF74

Set: PANX3 IDG ionchannel ARCHS4 coexpression
